Organism: Homo sapiens
Source: Enrichr library Rare Diseases AutoRIF Gene Lists
Set type: genes associated with a disease
Resource: https://amp.pharm.mssm.edu/geneshot/

Genes (83):
NRAS, ABO, CIC, AXL, KIT, CRP, HTRA1, MAK, VIPR2, VEGFA, DBP, PRPH2, IMPG2, NR3C2, HP, TTPA, MME, TNFRSF10A, UST, POLE, CPD, C9, POMC, HLA-B, CYP3A5,
REN, GALE, POR, GFAP, JRK, ACD, HRC, OSM, PTS, PVR, NR3C1, CHIA, SERPINE1, EPO, CD46, GCA, KCNN3, SCT, MAF, C3, CFH, C4B, SRI, BEST1, CDH5,
ERG, ADAMTS9, CFP, FES, ABR, NLRP3, VIP, C2, TG, URAHP, RHO, SRF, PRL, PDF, IDE, ARMS2, IMPG1, MARS1, BRAF, ANG, PSD, CYP3A4, GSTM1, CCS, CFHR1,
C4A, GAN, OSCAR, CAD, MANEA, RPE, SGK1, BCR

Gene set: Central serous chorioretinopathy
